Organism: Homo sapiens
Source: Enrichr library DisGeNET
Set type: genes associated with a disease
Resource: https://www.disgenet.org

Genes (15):
CMA1, ADRB1, CYP2D6, ACE, CYP11B2, GRK5, NOS3, AGT, VDR, PDE5A, NPSR1, ERN1, CORIN, HSPB7, MMP2

Gene set: Heart Failure, Systolic
